Organism: Homo sapiens
Source: DSigDB
Evidence: Therapeutic Target Database

Inhibitor (4):
- GABRA2 (gamma-aminobutyric acid type A receptor subunit alpha2)
- GABRA3 (gamma-aminobutyric acid type A receptor subunit alpha3)
- GABRA5 (gamma-aminobutyric acid type A receptor subunit alpha5)
- GABRG2 (gamma-aminobutyric acid type A receptor subunit gamma2)

Compound: CHEMBL1269094
